# Viral myocarditis

Organism: Homo sapiens
Source: miEAA, KEGG mature

microRNAs (1054):
hsa-miR-939-5p, hsa-miR-6795-3p, hsa-miR-199a-3p, hsa-miR-647, hsa-miR-509-3p, hsa-miR-5572, hsa-miR-16-2-3p, hsa-miR-369-3p, hsa-miR-323a-5p, hsa-miR-7-1-3p, hsa-miR-3622b-5p, hsa-miR-4726-3p, hsa-miR-652-3p, hsa-miR-371a-5p, hsa-miR-4277, hsa-miR-5701, hsa-miR-708-5p, hsa-miR-424-5p, hsa-miR-513b-3p, hsa-miR-593-3p, hsa-miR-4781-3p, hsa-miR-1276, hsa-miR-8063, hsa-miR-425-5p, hsa-miR-7112-3p,
hsa-miR-767-5p, hsa-miR-107, hsa-miR-3922-3p, hsa-miR-519d-5p, hsa-miR-8073, hsa-miR-16-5p, hsa-miR-629-5p, hsa-miR-548ax, hsa-miR-511-3p, hsa-miR-744-3p, hsa-miR-3671, hsa-miR-1976, hsa-miR-4418, hsa-miR-320e, hsa-miR-6089, hsa-miR-520g-5p, hsa-miR-450a-2-3p, hsa-miR-1343-5p, hsa-miR-204-5p, hsa-miR-331-3p, hsa-miR-122-3p, hsa-miR-1178-5p, hsa-miR-6072, hsa-miR-3929, hsa-miR-6511a-5p,
hsa-miR-4537, hsa-miR-365a-5p, hsa-miR-589-3p, hsa-miR-197-3p, hsa-miR-548al, hsa-miR-3140-3p, hsa-miR-3692-3p, hsa-miR-142-3p, hsa-miR-8054, hsa-miR-4463, hsa-miR-3121-5p, hsa-miR-1275, hsa-miR-208b-5p, hsa-miR-4746-3p, hsa-miR-660-3p, hsa-miR-3175, hsa-miR-4328, hsa-miR-4755-3p, hsa-miR-4701-5p, hsa-miR-605-5p, hsa-miR-3922-5p, hsa-miR-3941, hsa-miR-558, hsa-miR-6848-5p, hsa-miR-1301-3p,
hsa-miR-6870-3p, hsa-miR-4803, hsa-miR-6855-5p, hsa-miR-5011-5p, hsa-miR-6825-5p, hsa-miR-758-5p, hsa-miR-6794-5p, hsa-miR-7849-3p, hsa-miR-6824-3p, hsa-miR-876-3p, hsa-miR-4741, hsa-miR-4513, hsa-miR-196a-5p, hsa-miR-6734-5p, hsa-miR-138-5p, hsa-miR-5047, hsa-miR-3163, hsa-miR-378a-3p, hsa-miR-6753-5p, hsa-miR-4438, hsa-let-7g-3p, hsa-miR-30d-3p, hsa-miR-557, hsa-miR-548ap-3p, hsa-miR-548k,
hsa-miR-7106-3p, hsa-miR-4653-5p, hsa-miR-3672, hsa-miR-6878-3p, hsa-miR-4493, hsa-miR-320a-3p, hsa-miR-2861, hsa-miR-3975, hsa-miR-9-5p, hsa-miR-4747-5p, hsa-miR-374b-5p, hsa-miR-20a-3p, hsa-miR-1297, hsa-miR-4722-5p, hsa-miR-216a-3p, hsa-miR-4425, hsa-miR-619-5p, hsa-miR-664b-5p, hsa-miR-3191-5p, hsa-miR-6887-3p, hsa-miR-584-3p, hsa-miR-5010-5p, hsa-miR-649, hsa-miR-4697-3p, hsa-miR-296-3p,
hsa-miR-4252, hsa-miR-3183, hsa-miR-125a-5p, hsa-miR-4324, hsa-miR-1255b-5p, hsa-miR-6506-5p, hsa-miR-3151-5p, hsa-miR-152-3p, hsa-miR-6769b-3p, hsa-miR-3135a, hsa-miR-93-3p, hsa-miR-624-3p, hsa-miR-4446-5p, hsa-miR-586, hsa-miR-30a-5p, hsa-miR-3184-5p, hsa-miR-485-5p, hsa-miR-19b-1-5p, hsa-miR-3612, hsa-miR-6726-5p, hsa-miR-7160-5p, hsa-miR-500b-3p, hsa-miR-326, hsa-miR-194-5p, hsa-miR-4329,
hsa-miR-6763-5p, hsa-miR-4793-5p, hsa-miR-6883-5p, hsa-miR-5702, hsa-miR-34c-3p, hsa-miR-4748, hsa-miR-1537-5p, hsa-miR-1252-5p, hsa-miR-3926, hsa-miR-640, hsa-miR-520h, hsa-miR-4723-5p, hsa-miR-3176, hsa-miR-30c-5p, hsa-miR-518e-5p, hsa-miR-412-3p, hsa-miR-3188, hsa-miR-6885-3p, hsa-miR-3620-5p, hsa-miR-548n, hsa-miR-2113, hsa-miR-6750-5p, hsa-miR-548ac, hsa-miR-3135b, hsa-miR-298,
hsa-miR-6131, hsa-miR-520c-5p, hsa-miR-4311, hsa-miR-8080, hsa-miR-19b-2-5p, hsa-miR-627-3p, hsa-miR-2115-3p, hsa-miR-3157-5p, hsa-miR-937-5p, hsa-miR-6872-3p, hsa-miR-4789-3p, hsa-miR-4687-5p, hsa-miR-92b-3p, hsa-miR-372-5p, hsa-miR-1307-3p, hsa-miR-6817-3p, hsa-miR-653-3p, hsa-miR-153-5p, hsa-miR-744-5p, hsa-miR-885-5p, hsa-miR-421, hsa-miR-1233-5p, hsa-miR-4294, hsa-miR-8081, hsa-miR-519a-5p,
hsa-miR-4508, hsa-miR-1915-5p, hsa-miR-4718, hsa-miR-517-5p, hsa-miR-3664-3p, hsa-miR-4716-3p, hsa-miR-655-3p, hsa-miR-103a-3p, hsa-miR-3650, hsa-miR-1253, hsa-miR-6858-5p, hsa-miR-338-3p, hsa-miR-5195-3p, hsa-miR-6812-5p, hsa-miR-4651, hsa-miR-96-5p, hsa-miR-466, hsa-miR-33a-5p, hsa-miR-4278, hsa-miR-6838-5p, hsa-miR-19a-5p, hsa-miR-4692, hsa-miR-1303, hsa-miR-4522, hsa-miR-18a-5p,
hsa-miR-4722-3p, hsa-miR-19a-3p, hsa-miR-6747-3p, hsa-miR-4458, hsa-miR-4472, hsa-miR-524-3p, hsa-miR-655-5p, hsa-miR-6808-5p, hsa-miR-3153, hsa-miR-4468, hsa-miR-520e-3p, hsa-miR-6504-3p, hsa-miR-892b, hsa-miR-101-5p, hsa-miR-2110, hsa-miR-6833-5p, hsa-miR-562, hsa-miR-26b-5p, hsa-miR-2355-5p, hsa-miR-664a-3p, hsa-miR-34b-3p, hsa-miR-3921, hsa-miR-3202, hsa-miR-127-5p, hsa-miR-539-5p,
hsa-miR-766-5p, hsa-miR-4664-5p, hsa-miR-29a-3p, hsa-miR-6839-3p, hsa-miR-411-5p, hsa-miR-6766-5p, hsa-miR-5006-5p, hsa-miR-4724-3p, hsa-miR-146a-5p, hsa-miR-6813-3p, hsa-miR-4652-3p, hsa-miR-7977, hsa-miR-431-5p, hsa-miR-373-5p, hsa-miR-940, hsa-miR-3161, hsa-miR-6124, hsa-miR-448, hsa-miR-576-5p, hsa-miR-4666a-5p, hsa-miR-1908-5p, hsa-miR-4652-5p, hsa-miR-588, hsa-miR-6749-3p, hsa-miR-6810-5p,
hsa-miR-4480, hsa-miR-5703, hsa-miR-25-3p, hsa-miR-302e, hsa-miR-1250-3p, hsa-miR-6815-5p, hsa-miR-3614-5p, hsa-miR-10b-5p, hsa-miR-140-3p, hsa-miR-6893-5p, hsa-miR-939-3p, hsa-miR-877-5p, hsa-miR-4514, hsa-miR-6877-3p, hsa-miR-616-5p, hsa-miR-9500, hsa-miR-125a-3p, hsa-miR-4713-5p, hsa-miR-4753-3p, hsa-miR-4645-3p, hsa-miR-6891-3p, hsa-miR-5196-3p, hsa-miR-4525, hsa-miR-380-5p, hsa-miR-6819-3p,
hsa-miR-4633-3p, hsa-miR-4260, hsa-miR-34a-5p, hsa-miR-6830-3p, hsa-miR-5591-5p, hsa-miR-4477a, hsa-miR-4791, hsa-miR-3680-3p, hsa-miR-193b-3p, hsa-miR-5682, hsa-miR-4689, hsa-miR-6857-5p, hsa-miR-3658, hsa-miR-186-5p, hsa-miR-29b-3p, hsa-miR-1304-3p, hsa-miR-676-5p, hsa-miR-6868-3p, hsa-miR-10a-5p, hsa-miR-3613-3p, hsa-miR-5087, hsa-miR-5688, hsa-miR-376b-5p, hsa-miR-8060, hsa-miR-3156-3p,
hsa-miR-132-3p, hsa-miR-6500-3p, hsa-miR-376a-3p, hsa-miR-199b-3p, hsa-miR-6796-5p, hsa-miR-27b-3p, hsa-miR-4764-3p, hsa-miR-4517, hsa-let-7i-5p, hsa-miR-20b-5p, hsa-miR-4445-3p, hsa-miR-342-3p, hsa-miR-5580-3p, hsa-miR-21-3p, hsa-miR-365a-3p, hsa-miR-30e-3p, hsa-miR-502-5p, hsa-miR-6744-3p, hsa-miR-4496, hsa-miR-323b-3p, hsa-miR-149-3p, hsa-miR-4685-3p, hsa-miR-4779, hsa-miR-199a-5p, hsa-miR-6727-3p,
hsa-miR-122-5p, hsa-miR-6871-3p, hsa-miR-4261, hsa-miR-3155b, hsa-miR-544b, hsa-miR-6511b-5p, hsa-miR-1260b, hsa-miR-495-3p, hsa-miR-490-3p, hsa-miR-3155a, hsa-miR-5680, hsa-miR-7151-3p, hsa-miR-1294, hsa-miR-5001-5p, hsa-miR-338-5p, hsa-miR-342-5p, hsa-miR-6510-3p, hsa-miR-4799-5p, hsa-miR-6819-5p, hsa-miR-548b-3p, hsa-miR-7851-3p, hsa-miR-567, hsa-miR-7854-3p, hsa-miR-6846-3p, hsa-miR-4761-5p,
hsa-miR-4751, hsa-miR-5693, hsa-miR-6805-5p, hsa-miR-6751-5p, hsa-miR-4430, hsa-miR-92a-3p, hsa-miR-17-3p, hsa-miR-27a-3p, hsa-miR-7-5p, hsa-miR-6773-3p, hsa-miR-98-5p, hsa-let-7a-2-3p, hsa-miR-519b-5p, hsa-miR-548t-3p, hsa-miR-4456, hsa-miR-514b-5p, hsa-miR-6738-5p, hsa-miR-32-5p, hsa-miR-31-5p, hsa-miR-6785-5p, hsa-miR-3173-3p, hsa-miR-548m, hsa-let-7e-5p, hsa-miR-4709-3p, hsa-miR-5700,
hsa-miR-512-3p, hsa-miR-3681-3p, hsa-miR-877-3p, hsa-miR-195-3p, hsa-miR-152-5p, hsa-miR-5193, hsa-miR-526b-3p, hsa-miR-148b-3p, hsa-miR-4755-5p, hsa-miR-1827, hsa-miR-2392, hsa-miR-149-5p, hsa-miR-145-3p, hsa-miR-4489, hsa-miR-6890-5p, hsa-miR-491-3p, hsa-miR-6875-5p, hsa-miR-6507-3p, hsa-miR-361-5p, hsa-miR-7150, hsa-miR-423-3p, hsa-miR-6787-5p, hsa-miR-6765-3p, hsa-let-7b-3p, hsa-miR-5000-5p,
hsa-miR-525-3p, hsa-miR-5584-3p, hsa-miR-6133, hsa-miR-106b-5p, hsa-miR-33b-5p, hsa-miR-1193, hsa-miR-222-3p, hsa-miR-651-3p, hsa-miR-211-5p, hsa-miR-637, hsa-miR-30d-5p, hsa-miR-5696, hsa-miR-148a-5p, hsa-miR-576-3p, hsa-miR-4673, hsa-miR-139-5p, hsa-miR-34a-3p, hsa-miR-8056, hsa-miR-4434, hsa-miR-520c-3p, hsa-miR-99b-5p, hsa-miR-4763-3p, hsa-miR-6797-3p, hsa-miR-6513-3p, hsa-miR-3665,
hsa-miR-670-3p, hsa-miR-484, hsa-miR-626, hsa-miR-4455, hsa-miR-520g-3p, hsa-miR-665, hsa-miR-6884-3p, hsa-miR-6777-3p, hsa-miR-1207-5p, hsa-miR-6873-3p, hsa-miR-642a-5p, hsa-miR-147a, hsa-miR-6798-3p, hsa-miR-4465, hsa-miR-650, hsa-miR-193b-5p, hsa-miR-409-3p, hsa-miR-607, hsa-miR-6759-3p, hsa-miR-4772-3p, hsa-miR-4776-3p, hsa-miR-204-3p, hsa-miR-95-3p, hsa-miR-6077, hsa-miR-6748-3p,
hsa-miR-4691-5p, hsa-miR-4716-5p, hsa-miR-8055, hsa-miR-6855-3p, hsa-miR-542-3p, hsa-miR-6876-3p, hsa-miR-523-5p, hsa-miR-644a, hsa-miR-4666b, hsa-miR-518c-5p, hsa-miR-378a-5p, hsa-miR-206, hsa-miR-6814-5p, hsa-miR-1911-3p, hsa-miR-3129-5p, hsa-miR-5692b, hsa-miR-30c-2-3p, hsa-miR-362-5p, hsa-miR-5695, hsa-miR-2116-3p, hsa-miR-4263, hsa-miR-1277-5p, hsa-miR-221-3p, hsa-miR-6854-5p, hsa-let-7d-5p,
hsa-miR-6778-3p, hsa-miR-224-5p, hsa-miR-155-5p, hsa-miR-6764-5p, hsa-miR-6761-5p, hsa-miR-4735-3p, hsa-miR-615-3p, hsa-miR-4742-5p, hsa-miR-125b-5p, hsa-miR-483-3p, hsa-miR-888-5p, hsa-miR-4275, hsa-miR-583, hsa-miR-4499, hsa-miR-6895-3p, hsa-miR-6846-5p, hsa-miR-202-3p, hsa-miR-6747-5p, hsa-miR-5009-3p, hsa-miR-548bb-3p, hsa-miR-1199-3p, hsa-miR-143-5p, hsa-miR-4736, hsa-miR-4506, hsa-miR-3179,
hsa-miR-373-3p, hsa-miR-6875-3p, hsa-miR-3682-5p, hsa-miR-492, hsa-miR-183-5p, hsa-miR-1260a, hsa-miR-216b-3p, hsa-miR-646, hsa-miR-599, hsa-miR-6861-3p, hsa-miR-8079, hsa-miR-584-5p, hsa-miR-1261, hsa-miR-6753-3p, hsa-miR-4478, hsa-miR-432-3p, hsa-miR-30b-5p, hsa-miR-3148, hsa-miR-3924, hsa-miR-656-3p, hsa-miR-6845-3p, hsa-miR-1256, hsa-miR-920, hsa-miR-4694-3p, hsa-miR-4660,
hsa-miR-6865-5p, hsa-miR-100-5p, hsa-miR-4757-5p, hsa-miR-4691-3p, hsa-miR-4512, hsa-miR-6803-5p, hsa-miR-4302, hsa-miR-4710, hsa-miR-8068, hsa-miR-4498, hsa-miR-4454, hsa-miR-4708-5p, hsa-miR-302c-3p, hsa-miR-6809-3p, hsa-miR-4287, hsa-miR-4666a-3p, hsa-miR-192-5p, hsa-miR-3189-3p, hsa-miR-516b-5p, hsa-miR-4668-3p, hsa-miR-1914-3p, hsa-miR-6873-5p, hsa-miR-195-5p, hsa-miR-374a-5p, hsa-miR-300,
hsa-miR-563, hsa-miR-93-5p, hsa-miR-5189-3p, hsa-miR-302a-3p, hsa-miR-6797-5p, hsa-miR-218-5p, hsa-miR-3940-5p, hsa-miR-6777-5p, hsa-miR-365b-3p, hsa-miR-3664-5p, hsa-miR-6743-5p, hsa-miR-493-3p, hsa-miR-4768-5p, hsa-miR-8057, hsa-miR-423-5p, hsa-miR-4510, hsa-miR-493-5p, hsa-miR-6829-3p, hsa-miR-7845-5p, hsa-miR-519e-5p, hsa-miR-3170, hsa-miR-9-3p, hsa-miR-548av-5p, hsa-miR-124-5p, hsa-miR-449a,
hsa-miR-625-5p, hsa-miR-496, hsa-miR-6840-3p, hsa-miR-335-3p, hsa-miR-891b, hsa-miR-203a-3p, hsa-miR-5588-5p, hsa-miR-4699-5p, hsa-miR-663a, hsa-miR-605-3p, hsa-miR-532-5p, hsa-miR-541-3p, hsa-miR-191-3p, hsa-miR-208a-5p, hsa-miR-873-3p, hsa-miR-371b-5p, hsa-miR-6880-5p, hsa-miR-302b-3p, hsa-miR-6869-5p, hsa-miR-6884-5p, hsa-miR-593-5p, hsa-miR-6134, hsa-miR-301a-5p, hsa-miR-124-3p, hsa-miR-5089-5p,
hsa-miR-1224-5p, hsa-miR-4524a-3p, hsa-miR-10b-3p, hsa-miR-26a-5p, hsa-miR-3150a-3p, hsa-miR-17-5p, hsa-miR-6128, hsa-miR-4446-3p, hsa-miR-6771-5p, hsa-miR-7109-5p, hsa-miR-4289, hsa-miR-5706, hsa-miR-520a-3p, hsa-miR-4258, hsa-miR-4756-3p, hsa-miR-6800-3p, hsa-miR-183-3p, hsa-miR-4284, hsa-miR-3617-5p, hsa-miR-4301, hsa-miR-3662, hsa-miR-6829-5p, hsa-miR-297, hsa-miR-548an, hsa-miR-486-5p,
hsa-miR-4279, hsa-miR-4695-5p, hsa-miR-4534, hsa-miR-545-3p, hsa-miR-188-3p, hsa-miR-8069, hsa-miR-6738-3p, hsa-miR-935, hsa-miR-764, hsa-miR-6802-5p, hsa-miR-6770-3p, hsa-miR-6818-5p, hsa-miR-6076, hsa-miR-335-5p, hsa-miR-6733-3p, hsa-miR-30a-3p, hsa-miR-6772-5p, hsa-miR-3187-3p, hsa-miR-136-5p, hsa-miR-34c-5p, hsa-miR-6864-3p, hsa-miR-5587-5p, hsa-miR-4646-5p, hsa-miR-345-5p, hsa-miR-6879-3p,
hsa-miR-6081, hsa-miR-520b-3p, hsa-miR-3133, hsa-miR-3927-3p, hsa-miR-511-5p, hsa-miR-374a-3p, hsa-miR-376b-3p, hsa-miR-1587, hsa-miR-7114-5p, hsa-miR-641, hsa-miR-410-3p, hsa-miR-6833-3p, hsa-miR-7706, hsa-miR-29c-3p, hsa-miR-6836-5p, hsa-miR-4670-3p, hsa-miR-4752, hsa-miR-4665-5p, hsa-miR-561-3p, hsa-miR-6130, hsa-miR-3912-3p, hsa-miR-3609, hsa-miR-18a-3p, hsa-miR-4781-5p, hsa-miR-589-5p,
hsa-miR-3919, hsa-miR-6165, hsa-miR-4760-3p, hsa-miR-3915, hsa-miR-6500-5p, hsa-miR-6821-3p, hsa-miR-329-3p, hsa-miR-6853-3p, hsa-miR-2052, hsa-miR-6739-5p, hsa-miR-144-3p, hsa-miR-4516, hsa-miR-3925-5p, hsa-miR-2276-5p, hsa-miR-623, hsa-miR-4782-5p, hsa-miR-5692a, hsa-miR-888-3p, hsa-miR-106a-5p, hsa-miR-425-3p, hsa-miR-6848-3p, hsa-miR-873-5p, hsa-miR-148a-3p, hsa-miR-139-3p, hsa-miR-875-3p,
hsa-miR-4704-3p, hsa-let-7g-5p, hsa-miR-24-3p, hsa-miR-628-5p, hsa-miR-5697, hsa-miR-5586-3p, hsa-miR-6859-3p, hsa-miR-212-5p, hsa-miR-6791-3p, hsa-miR-4645-5p, hsa-miR-6778-5p, hsa-miR-491-5p, hsa-miR-548ao-5p, hsa-miR-3150b-3p, hsa-miR-6129, hsa-miR-15a-5p, hsa-miR-6891-5p, hsa-miR-6807-5p, hsa-miR-6760-3p, hsa-miR-363-3p, hsa-miR-506-3p, hsa-miR-4483, hsa-miR-339-5p, hsa-miR-28-3p, hsa-miR-500a-3p,
hsa-miR-5010-3p, hsa-miR-3648, hsa-miR-301b-5p, hsa-miR-1227-3p, hsa-miR-7106-5p, hsa-miR-3918, hsa-miR-5589-5p, hsa-miR-4720-5p, hsa-miR-3934-5p, hsa-miR-548z, hsa-miR-1-3p, hsa-miR-4768-3p, hsa-miR-4723-3p, hsa-miR-548h-3p, hsa-miR-3938, hsa-miR-3620-3p, hsa-let-7c-5p, hsa-miR-603, hsa-miR-6822-5p, hsa-miR-4656, hsa-miR-4251, hsa-miR-5011-3p, hsa-miR-8082, hsa-miR-3144-5p, hsa-miR-5590-3p,
hsa-miR-522-5p, hsa-miR-8089, hsa-miR-7156-3p, hsa-miR-590-3p, hsa-miR-1202, hsa-miR-548t-5p, hsa-miR-1248, hsa-miR-548s, hsa-miR-376c-5p, hsa-miR-221-5p, hsa-miR-365b-5p, hsa-miR-22-3p, hsa-miR-22-5p, hsa-miR-6499-3p, hsa-miR-5006-3p, hsa-miR-6889-5p, hsa-miR-3972, hsa-miR-5004-3p, hsa-miR-1180-3p, hsa-miR-190a-3p, hsa-miR-6090, hsa-miR-1243, hsa-miR-4731-5p, hsa-miR-4650-3p, hsa-miR-6756-5p,
hsa-miR-150-5p, hsa-miR-570-3p, hsa-miR-497-5p, hsa-miR-3199, hsa-miR-4799-3p, hsa-let-7a-5p, hsa-miR-936, hsa-miR-3144-3p, hsa-miR-5698, hsa-miR-34b-5p, hsa-miR-519c-5p, hsa-miR-7111-5p, hsa-miR-3663-5p, hsa-miR-4492, hsa-miR-5692c, hsa-miR-3186-3p, hsa-miR-3714, hsa-miR-324-5p, hsa-miR-7110-3p, hsa-miR-6764-3p, hsa-miR-498-5p, hsa-miR-3691-5p, hsa-miR-6843-3p, hsa-miR-5008-5p, hsa-miR-548ah-5p,
hsa-miR-6870-5p, hsa-miR-1295a, hsa-miR-4531, hsa-miR-142-5p, hsa-miR-377-5p, hsa-miR-146a-3p, hsa-miR-1200, hsa-miR-622, hsa-miR-4500, hsa-miR-6770-5p, hsa-miR-6737-5p, hsa-miR-556-5p, hsa-miR-4282, hsa-miR-548az-5p, hsa-miR-497-3p, hsa-miR-548d-3p, hsa-miR-302d-3p, hsa-miR-6818-3p, hsa-miR-4316, hsa-miR-5681a, hsa-miR-621, hsa-miR-503-5p, hsa-miR-151a-5p, hsa-miR-1255a, hsa-miR-4675,
hsa-miR-7-2-3p, hsa-miR-4464, hsa-miR-8485, hsa-miR-608, hsa-miR-4452, hsa-miR-6792-3p, hsa-miR-6826-3p, hsa-miR-455-3p, hsa-miR-6132, hsa-miR-7855-5p, hsa-miR-21-5p, hsa-miR-450b-5p, hsa-miR-320c, hsa-miR-182-3p, hsa-miR-6790-3p, hsa-miR-520d-3p, hsa-miR-16-1-3p, hsa-miR-3621, hsa-miR-3156-5p, hsa-miR-519d-3p, hsa-miR-5197-3p, hsa-miR-6831-5p, hsa-miR-1257, hsa-miR-579-3p, hsa-miR-3200-3p,
hsa-miR-5584-5p, hsa-miR-3152-3p, hsa-miR-215-5p, hsa-miR-1234-3p, hsa-miR-15b-5p, hsa-miR-3123, hsa-miR-30e-5p, hsa-let-7b-5p, hsa-miR-668-3p, hsa-miR-6516-3p, hsa-miR-8066, hsa-miR-26a-1-3p, hsa-miR-4758-3p, hsa-miR-3201, hsa-miR-509-3-5p, hsa-miR-4643, hsa-miR-500b-5p, hsa-miR-6874-5p, hsa-miR-19b-3p, hsa-miR-6735-3p, hsa-miR-6732-5p, hsa-miR-4715-5p, hsa-miR-495-5p, hsa-miR-513c-5p, hsa-miR-4524a-5p,
hsa-miR-4649-3p, hsa-miR-1293, hsa-miR-515-5p, hsa-miR-4307, hsa-miR-942-5p, hsa-miR-340-5p, hsa-miR-944, hsa-miR-18b-5p, hsa-miR-4447, hsa-miR-510-5p, hsa-miR-504-3p, hsa-miR-3611, hsa-miR-6746-5p, hsa-miR-33a-3p, hsa-miR-4312, hsa-miR-372-3p, hsa-miR-1208, hsa-miR-128-3p, hsa-miR-122b-3p, hsa-miR-101-3p, hsa-miR-5699-5p, hsa-miR-3529-3p, hsa-miR-8052, hsa-miR-541-5p, hsa-miR-3973,
hsa-miR-130b-5p, hsa-miR-548c-3p, hsa-miR-4435, hsa-miR-193a-3p, hsa-miR-585-5p, hsa-miR-1305, hsa-miR-1237-3p, hsa-miR-597-3p, hsa-miR-494-3p, hsa-miR-3191-3p, hsa-miR-1245a, hsa-miR-769-3p, hsa-miR-383-5p, hsa-let-7f-5p, hsa-miR-543, hsa-miR-6507-5p, hsa-miR-1304-5p, hsa-miR-185-3p, hsa-miR-4533, hsa-miR-1306-5p, hsa-miR-3194-5p, hsa-miR-3189-5p, hsa-miR-604, hsa-miR-574-5p, hsa-miR-1226-3p,
hsa-miR-4796-3p, hsa-miR-5196-5p, hsa-miR-186-3p, hsa-miR-192-3p, hsa-miR-2467-5p, hsa-miR-324-3p, hsa-miR-3908, hsa-miR-6742-5p, hsa-miR-6733-5p, hsa-miR-296-5p, hsa-miR-216a-5p, hsa-miR-5194, hsa-miR-568, hsa-miR-3190-3p, hsa-miR-7107-5p, hsa-miR-4999-5p, hsa-miR-1249-5p, hsa-miR-382-3p, hsa-miR-6762-3p, hsa-miR-548aa, hsa-miR-3686, hsa-miR-214-5p, hsa-miR-4524b-5p, hsa-miR-518f-5p, hsa-miR-548l,
hsa-miR-129-5p, hsa-miR-582-5p, hsa-miR-6890-3p, hsa-miR-4720-3p, hsa-miR-5582-5p, hsa-miR-509-5p, hsa-miR-145-5p, hsa-miR-6126, hsa-miR-7107-3p, hsa-miR-7844-5p, hsa-miR-616-3p, hsa-miR-7704, hsa-miR-532-3p, hsa-miR-664b-3p, hsa-miR-330-5p, hsa-miR-133a-3p, hsa-miR-3190-5p, hsa-miR-141-5p, hsa-miR-6892-3p, hsa-miR-518d-5p, hsa-miR-4667-3p, hsa-miR-654-5p, hsa-miR-4688, hsa-miR-4804-3p, hsa-miR-875-5p,
hsa-miR-3652, hsa-miR-580-3p, hsa-miR-4300, hsa-miR-4467, hsa-miR-223-5p, hsa-miR-507, hsa-miR-765, hsa-miR-6768-5p, hsa-miR-6827-5p, hsa-miR-762, hsa-miR-548e-5p, hsa-miR-4797-5p, hsa-miR-382-5p, hsa-miR-1910-3p, hsa-miR-6811-5p, hsa-miR-4511, hsa-miR-375-3p, hsa-miR-222-5p, hsa-miR-6865-3p, hsa-miR-6832-3p, hsa-miR-4698, hsa-miR-6798-5p, hsa-miR-4672, hsa-miR-1299, hsa-miR-381-3p,
hsa-miR-6867-5p, hsa-miR-20a-5p, hsa-miR-196a-3p, hsa-miR-526b-5p, hsa-miR-4743-3p, hsa-miR-3147, hsa-miR-362-3p, hsa-miR-3978, hsa-miR-1229-3p, hsa-miR-542-5p, hsa-let-7i-3p, hsa-let-7a-3p, hsa-miR-513a-5p, hsa-miR-3126-5p, hsa-miR-4728-5p, hsa-miR-6849-3p, hsa-miR-329-5p, hsa-miR-374c-5p, hsa-miR-1915-3p, hsa-miR-1271-5p, hsa-miR-526a-5p, hsa-miR-6127, hsa-miR-1238-3p, hsa-miR-3907, hsa-miR-4784,
hsa-miR-574-3p, hsa-miR-99b-3p, hsa-miR-3928-3p, hsa-miR-544a
